Organism: Rattus norvegicus
Source: Rat Genome Database disease ontology annotations
Evidence codes: ISO sequence orthology

Genes annotated directly (218):
- Gpr179: ISO from ClinVar PMID:22325361
- Nfix: ISO from ClinVar PMID:25741868
- Cdh23: ISO from ClinVar PMID:25741868
- Dpp6: ISO from ClinVar PMID:25741868
- Kcnq2: ISO from ClinVar PMID:17576681
- Sdhb: ISO from ClinVar PMID:25741868
- Kansl1: ISO from ClinVar PMID:22544363
- Ngly1: ISO from ClinVar PMID:25741868
- Epg5: ISO from ClinVar PMID:25741868
- Col1a2: ISO from ClinVar PMID:28492532
- Dysf: ISO from ClinVar PMID:19084402
- Otx2 (orthodenticle homeobox 2): ISO from ClinVar PMID:22715480
- Hnf4a: ISO from ClinVar PMID:18356407
- Naxd: ISO from ClinVar PMID:25741868
- Kat6b: ISO from ClinVar PMID:22077973
- Grm1: ISO from ClinVar PMID:25741868
- Tpm2 (tropomyosin 2): ISO from ClinVar PMID:22832343
- Tbcd: ISO from ClinVar PMID:25741868
- Tuba1a: ISO from ClinVar PMID:23361065
- Ankrd11: ISO from ClinVar PMID:25741868
- Hecw2: ISO from ClinVar PMID:25741868
- Cdk13 (cyclin-dependent kinase 13): ISO from ClinVar PMID:25741868
- Kdm5c: ISO from ClinVar PMID:25741868
- Pmm2: ISO from ClinVar PMID:10386614
- Gnb1: ISO from ClinVar PMID:25741868
- Lama1: ISO from ClinVar PMID:25741868
- Myt1l: ISO from ClinVar PMID:25741868
- Snapc4: ISO from ClinVar PMID:36965478
- Ddx3x: ISO from ClinVar PMID:22722829
- Ryr1: ISO from ClinVar PMID:15731587
- Cacna2d1: ISO from ClinVar PMID:25741868
- Gnas: ISO from ClinVar PMID:11600516
- Crebbp: ISO from ClinVar PMID:16757948
- Npc1: ISO from ClinVar PMID:28492532
- Sh3tc2: ISO from ClinVar PMID:17576681
- Sptan1: ISO from ClinVar PMID:25741868
- Snx14: ISO from ClinVar PMID:25439728
- Foxg1 (forkhead box G1): ISO from ClinVar PMID:19578037
- Myo7a: ISO from ClinVar PMID:17361009
- Fdxr: ISO from ClinVar PMID:25741868
- Nalcn (sodium leak channel, non-selective): ISO from ClinVar PMID:25683120
- Set: ISO from ClinVar PMID:25741868
- Ash1l: ISO from ClinVar PMID:25741868
- Champ1: ISO from ClinVar PMID:25741868
- Twnk (twinkle mtDNA helicase): ISO from ClinVar PMID:25741868
- Zfp532: ISO from ClinVar PMID:25741868
- Pygm: ISO from ClinVar PMID:28492532
- Kdm3b: ISO from ClinVar PMID:25741868
- Kif11: ISO from ClinVar PMID:25741868
- Unc80: ISO from ClinVar PMID:25741868
- Trmu: ISO from ClinVar PMID:19732863
- Calm1 (calmodulin 1): ISO from ClinVar PMID:25741868
- Nus1: ISO from ClinVar PMID:25741868
- Kif7: ISO from ClinVar PMID:25741868
- Qars1: ISO from ClinVar PMID:25741868
- Huwe1 (HECT, UBA and WWE domain containing E3 ubiquitin protein ligase 1): ISO from ClinVar PMID:25741868
- Csnk2a1: ISO from ClinVar PMID:11574463
- Eif2s3: ISO from ClinVar PMID:25741868
- Uba2: ISO from ClinVar PMID:25741868
- Alg3 (ALG3, alpha-1,3- mannosyltransferase): ISO from ClinVar PMID:25741868
- Zmynd11: ISO from ClinVar PMID:25741868
- Polr3a: ISO from ClinVar PMID:21855841
- Nr2f1: ISO from ClinVar PMID:28492532
- Cacna1a (calcium voltage-gated channel subunit alpha1 A): ISO from ClinVar PMID:10371528
- Kmt2c: ISO from ClinVar PMID:25741868
- Grcc10: ISO from ClinVar PMID:25741868
- Tubb2a: ISO from ClinVar PMID:25741868
- Cav1: ISO from ClinVar PMID:25741868
- Hibch: ISO from ClinVar PMID:25741868
- Dlg4: ISO from ClinVar PMID:25741868
- Nipbl: ISO from ClinVar PMID:25741868
- Tgfbr2: ISO from ClinVar PMID:17576681
- Mboat7: ISO from ClinVar PMID:25741868
- Cit: ISO from ClinVar PMID:25741868
- Ahdc1: ISO from ClinVar PMID:24791903
- Tab2: ISO from ClinVar PMID:25741868
- Clcn6: ISO from ClinVar PMID:25741868
- Scn3a: ISO from ClinVar PMID:25741868
- Atrx: ISO from ClinVar PMID:25741868
- Itpr1: ISO from ClinVar PMID:10664581
- Lins1 (lines homolog 1): ISO from ClinVar PMID:25741868
- Wwc3: ISO from ClinVar PMID:25741868
- Smchd1: ISO from ClinVar PMID:25741868
- Cacna1d: ISO from ClinVar PMID:25741868
- Wdr45: ISO from ClinVar PMID:23176820
- Ankrd17: ISO from ClinVar PMID:25741868
- Arfgef1: ISO from ClinVar PMID:25741868
- Cntnap2: ISO from ClinVar PMID:19896112
- Grin2b: ISO from ClinVar PMID:25741868
- Gabrb2: ISO from ClinVar PMID:25741868
- Cic: ISO from ClinVar PMID:25741868
- Phip: ISO from ClinVar PMID:25741868
- Traf7: ISO from ClinVar PMID:25741868
- Tcf4: ISO from ClinVar PMID:16199547
- Hars1: ISO from ClinVar PMID:17576681
- Creld1: ISO from ClinVar PMID:25741868
- Bicd2 (BICD cargo adaptor 2): ISO from ClinVar PMID:25741868
- Mef2c: ISO from ClinVar PMID:25741868
- Scn9a (sodium voltage-gated channel alpha subunit 9): ISO from ClinVar PMID:28492532
- Hpdl: ISO from ClinVar PMID:25741868
- Morc2: ISO from ClinVar PMID:25741868
- Sms: ISO from ClinVar PMID:25741868
- Naglu: ISO from ClinVar PMID:37091313
- Notch2: ISO from ClinVar PMID:25741868
- Kcnq3: ISO from ClinVar PMID:28492532
- Ube2i (ubiquitin-conjugating enzyme E2I): ISO from ClinVar PMID:25741868
- Trmt1: ISO from ClinVar PMID:25741868
- Abca4 (ATP binding cassette subfamily A member 4): ISO from ClinVar PMID:10958761
- Ogt: ISO from ClinVar PMID:25741868
- Stt3a: ISO from ClinVar PMID:25741868
- Cln8: ISO from ClinVar PMID:21990111
- Mrtfb (myocardin related transcription factor B): ISO from ClinVar PMID:25741868
- Rab11a: ISO from ClinVar PMID:25741868
- Dlat: ISO from ClinVar PMID:25741868
- Gatad2b: ISO from ClinVar PMID:25741868
- Foxp1: ISO from ClinVar PMID:25741868
- Auts2: ISO from ClinVar PMID:25741868
- Fgfr2: ISO from ClinVar PMID:10067911
- Espn: ISO from ClinVar PMID:25741868
- Sars2: ISO from ClinVar PMID:17576681
- Pitx2: ISO from ClinVar PMID:28492532
- Tubb3: ISO from ClinVar PMID:18414213
- Dhx9: ISO from ClinVar PMID:25741868
- Kat6a: ISO from ClinVar PMID:17374998
- Gldc: ISO from ClinVar PMID:25741868
- Tbck: ISO from ClinVar PMID:25741868
- Ap4m1: ISO from ClinVar PMID:24700674
- Hcfc1: ISO from ClinVar PMID:25741868
- Wac: ISO from ClinVar PMID:25741868
- Srrt: ISO from ClinVar PMID:25741868
- Mycbp2 (MYC binding protein 2): ISO from ClinVar PMID:36200388
- Cdkl5: ISO from ClinVar PMID:21318334
- Puf60: ISO from ClinVar PMID:25741868
- Cc2d1a: ISO from ClinVar PMID:25741868
- Shank2: ISO from ClinVar PMID:25741868
- Cacna1b: ISO from ClinVar PMID:25741868
- Cacna1g: ISO from ClinVar PMID:25741868
- Pycr1: ISO from ClinVar PMID:19648921
- Tmem67: ISO from ClinVar PMID:19466712
- Scn2a: ISO from ClinVar PMID:23934111
- Arid1a: ISO from ClinVar PMID:25741868
- Tmco1 (transmembrane and coiled-coil domains 1): ISO from ClinVar PMID:25741868
- Il1rapl1 (interleukin 1 receptor accessory protein-like 1): ISO from ClinVar PMID:25741868
- Rnaseh2a: ISO from ClinVar PMID:25741868
- Ophn1: ISO from ClinVar PMID:25741868
- Vldlr (very low density lipoprotein receptor): ISO from ClinVar PMID:25741868
- Magel2: ISO from ClinVar PMID:25473036
- Gabrg2: ISO from ClinVar PMID:22539854
- Kif1a: ISO from ClinVar PMID:25741868
- Asxl3: ISO from ClinVar PMID:25741868
- Actl6b: ISO from ClinVar PMID:25741868
- Naa10: ISO from ClinVar PMID:25741868
- Dyrk1a: ISO from ClinVar PMID:25944381
- Aars1: ISO from ClinVar PMID:25741868
- Afg2a: ISO from ClinVar PMID:25741868
- Sart3: ISO from ClinVar PMID:37296101
- Satb2: ISO from ClinVar PMID:25356970
- Nf1: ISO from ClinVar PMID:10678181
- Upf1 (UPF1, RNA helicase and ATPase): ISO from ClinVar PMID:25741868
- Surf1: ISO from ClinVar PMID:10443880
- Aldh18a1: ISO from ClinVar PMID:25741868
- Tgfb3: ISO from ClinVar PMID:25741868
- Atp2b2: ISO from ClinVar PMID:25741868
- Slc35a2: ISO from ClinVar PMID:25741868
- Map2k2: ISO from ClinVar PMID:17366577
- Dync1h1: ISO from ClinVar PMID:10862709
- Trpm3: ISO from ClinVar PMID:25741868
- Nf2 (NF2, moesin-ezrin-radixin like (MERLIN) tumor suppressor): ISO from ClinVar PMID:25741868
- Ppp2r5d: ISO from ClinVar PMID:25741868
- Arid1b: ISO from ClinVar PMID:17576681
- Pomt1: ISO from ClinVar PMID:17878207
- Adar: ISO from ClinVar PMID:25741868
- Dhx30: ISO from ClinVar PMID:28327206
- Slc2a1: ISO from ClinVar PMID:15622525
- Ubr5: ISO from ClinVar PMID:23029623
- Cltc: ISO from ClinVar PMID:25741868
- Exosc9: ISO from ClinVar PMID:25741868
- Polg: ISO from ClinVar PMID:11555352
- Shank3: ISO from ClinVar PMID:25741868
- Pdha1: ISO from ClinVar PMID:25741868
- Chd7: ISO from ClinVar PMID:25741868
- Ccdc88c: ISO from ClinVar PMID:18414213
- Kiaa0586: ISO from ClinVar PMID:25741868
- Syn1: ISO from ClinVar PMID:15071120
- Arid2: ISO from ClinVar PMID:25741868
- Ppm1d: ISO from ClinVar PMID:25741868
- Pogz (pogo transposable element derived with ZNF domain): ISO from ClinVar PMID:21518873
- Mvk: ISO from ClinVar PMID:10369261
- Mast1: ISO from ClinVar PMID:25741868
- Cnot1: ISO from ClinVar PMID:25741868
- Zbtb18: ISO from ClinVar PMID:27598823
- Zbtb10: ISO from ClinVar PMID:25741868
- Cbl: ISO from ClinVar PMID:20619386
- Dgke: ISO from ClinVar PMID:23274426
- Smarca4: ISO from ClinVar PMID:25741868
- Slc6a8 (solute carrier family 6 member 8): ISO from ClinVar PMID:15154114
- Gjb2: ISO from ClinVar PMID:10204859
- Sox5: ISO from ClinVar PMID:25741868
- Ep300: ISO from ClinVar PMID:25741868
- Fbn2: ISO from ClinVar PMID:30311386
- Ebf3: ISO from ClinVar PMID:25741868
- Atp1a3: ISO from ClinVar PMID:20301294
- Mapk8ip3: ISO from ClinVar PMID:25741868
- Ctnnb1: ISO from ClinVar PMID:23033978
- Braf: ISO from ClinVar PMID:15035987
- Chd3: ISO from ClinVar PMID:25741868
- Med13l: ISO from ClinVar PMID:25741868
- Slc9a6: ISO from ClinVar PMID:25741868
- Dot1l: ISO from ClinVar PMID:37827158
- Camk2d: ISO from ClinVar PMID:25741868
- Deaf1: ISO from ClinVar PMID:25741868
- Mecp2: ISO from ClinVar PMID:10508514
- Tcf20: ISO from ClinVar PMID:25741868
- Csf1r: ISO from ClinVar PMID:24120500
- Ctcf: ISO from ClinVar PMID:25741868
- Tfap2a: ISO from ClinVar PMID:21204207
- Spart: ISO from ClinVar PMID:25741868
- Bmp4: ISO PMID:14710472

Genes annotated directly: ISO from ClinVar (48):
Actb, Adnp, Aff2, Ahctf1, Aspm, Baz2b, Bfsp2, Camk2a, Chmp1a, Clcn4, Col2a1, Dmbx1, Erf, Flna, Frmpd4, Gab1, Gnl2, Gpd1, Kdm5b, Kdm6a, Kif16b, Kmt2d, Kmt5b, Med13, Msl3,
Naa15, Nrp2, Nsd1, Olfm3, Polr3b, Porcn, Prmt7, Ptchd1, Sin3a, Slc6a1, Smc1a, Smc3, Srebf2, Stxbp1, Taf1, Tfe3, Trio, Tti2, Usp9x, Wdr72, Zdhhc9, Zeb2, Zic1

Further genes annotated to more specific terms (120):
Actg1, Actr1b, Ago1, Aldh7a1, Alms1, Alx4, Ambn, Ap4s1, Armc9, Arvcf, Atp1a2, Atp7a, Basp1, Bbs1, Bckdk, Bptf, Cacna1c, Cacna1e, Cdh3, Cftr, Chd4, Chd8, Chn1, Col4a2, Col7a1,
Colec11, Crybb2, Cul4b, Cux1, Diaph1, Dock7, Dpagt1, Efl1, Ehmt1, Ezh1, Ezh2, Fer, Fmo3, Foxl2, Fra10ac1, Gfer, Gmppb, H1f4, Herc1, Herc2, Hnrnpk, Idua, Ift57, Kcnv2, Kif5c,
Kmt2a, Krt9, Mafb, Masp1, Med12, Mipep, Mks1, Mre11, Mtfmt, Mtor, Mycn, Ndufa10, Ndufaf8, Neb, Nfasc, Nudt2, Odad3, Otogl, Pafah1b1, Pak3, Papss1, Pigo, Pigq, Pik3ca, Pla2g6,
Pnpt1, Ppfia3, Pura, Rab5b, Rhoa, Rit1, Rlim, Rnu4-2, Rnu6atac, Robo3, Rtn2, Sacs, Sall4, Samd9l, Sdha, Setd5, Sgsh, Sh2b1, Shox1, Slc17a5, Slc25a46, Slc26a2, Slc30a9, Smpd4, Sobp,
Syt1, Taf6, Tango2, Tbl1xr1, Tmem208, Tnrc6b, Togaram1, Tra2b, Trrap, Tspear, Tuba8, Tubb4a, Tubb5, Tusc3, Tyr, Ugp2, Unc13a, Vwf, Zc4h2, Znf865

Disease: strabismus
A hyperopia that is characterized by eyes that do not properly align with each other when looking at an object.
Identifier: DOID:540
Synonyms: Comitant Strabismus; Convergent Comitant Strabismus; Noncomitant Strabismus; Phoria; phorias; squint
Parent terms: is a ocular motility disease; is a hyperopia
Child terms with annotated genes: 3MC syndrome 2 (3); paralytic squint (8); exotropia (81); conjugate gaze palsy (1); Duane retraction syndrome (15); BROWN SYNDROME (5); Alazami-Yuan Syndrome (1); Impaired intellectual development, anterior maxillary protrusion, and strabismus (1); hypertropia (2); esotropia (109); hypotropia (2)
